# Capzb

Organism: Mus musculus
Source: miEAA, NPInter mature

microRNAs (8):
mmu-miR-200a-3p, mmu-miR-1952, mmu-miR-141-3p, mmu-miR-431-3p, mmu-miR-298-5p, mmu-miR-300-3p, mmu-miR-669h-3p, mmu-miR-1933-3p
